# increased cellular trehalose level during cellular response to osmotic stress

Organism: Schizosaccharomyces pombe
Source: PomBase single-locus phenotype annotations

A cell phenotype observed in the vegetative growth phase of the life cycle in which the amount of trehalose measured in a cell is higher than normal during a cellular response to osmotic stress.

Genes whose perturbation gives this phenotype (1):
- ntp1 (alpha,alpha-trehalase Ntp1): ntp1-S51A (amino_acid_mutation, Not assayed or wild type, Substance quantification) PMID:15965643; ntp1-S71A (amino_acid_mutation, Not assayed or wild type, Substance quantification) PMID:15965643; ntp1-S6A (amino_acid_mutation, Not assayed or wild type, Substance quantification) PMID:15965643; 4 more

Identifier: FYPO:0001502
Synonyms: increased cellular trehalose level during vegetative growth and during cellular response to osmotic stress; increased cellular trehalose level in response to osmotic stress
Parent terms: is a increased cellular trehalose level during vegetative growth
